ADAM metallopeptidase with thrombospondin 1 (ADAMTS1)
Therapeutic Target Database, literature-reported target

Gene: ADAMTS1
Synonyms: METH1; METH-1; KIAA1346; ADAMTS-1; ADAM-TS1; ADAM-TS 1
Class: Peptidase
EC number: EC 3.4.24.-
Function: Has angiogenic inhibitor activity. Active metalloprotease, which may be associated with various inflammatory processes as well as development of cancer cachexia. May play a critical role in follicular rupture. Cleaves aggrecan, a cartilage proteoglycan, at the '1938-Glu-|-Leu-1939' site (within the chondroitin sulfate attachment domain), and may be involved in its turnover.

Drugs by highest clinical status
Investigative: PMID16516466C12c (inhibitor)
